Epidermodysplasia Verruciformis 3
Rattus norvegicus, Rat Genome Database disease ontology annotations

Identifier: DOID:9006571
Synonyms: epidermodysplasia verruciformis, susceptibility to, 3; EV3
Parent terms: is a epidermodysplasia verruciformis
Evidence codes: ISO sequence orthology

Genes annotated directly (1):
- Cib1 (calcium and integrin binding 1): ISO from ClinVar PMID:16199547 | susceptibility, ISO from OMIM
